Gene list: G71146HJ
Species: Homo sapiens
Database: Enrichr library GlyGen Glycosylated Proteins 2022
Set type: proteins carrying a glycan
Resource: https://www.glygen.org/

Genes (46):
- ANGPTL4 (angiopoietin like 4)
- AZGP1 (alpha-2-glycoprotein 1, zinc-binding)
- BTN1A1 (butyrophilin subfamily 1 member A1)
- C4A (complement C4A (Chido/Rodgers blood group))
- C4B (complement C4B (Chido/Rodgers blood group))
- CA6 (carbonic anhydrase 6)
- CD36 (CD36 molecule (CD36 blood group))
- CD59 (CD59 molecule (CD59 blood group))
- CD74 (CD74 molecule)
- CFH (complement factor H)
- CHRDL2 (chordin like 2)
- CLU (clusterin)
- CP (ceruloplasmin)
- CSN1S1 (casein alpha s1)
- DSC2 (desmocollin 2)
- FGB (fibrinogen beta chain)
- GGT1 (gamma-glutamyltransferase 1)
- HP (haptoglobin)
- HPX (hemopexin)
- ITIH4 (inter-alpha-trypsin inhibitor heavy chain 4)
- JCHAIN (joining chain of multimeric IgA and IgM)
- KLK6 (kallikrein related peptidase 6)
- LCN2 (lipocalin 2)
- LGALS3BP (galectin 3 binding protein)
- LPL (lipoprotein lipase)
- LRG1 (leucine rich alpha-2-glycoprotein 1)
- LTF (lactotransferrin)
- MFGE8 (milk fat globule EGF and factor V/VIII domain containing)
- MRC1 (mannose receptor C-type 1)
- NBL1 (NBL1, DAN family BMP antagonist)
- ORM1 (orosomucoid 1)
- PIGR (polymeric immunoglobulin receptor)
- PPIB (peptidylprolyl isomerase B)
- PPIC (peptidylprolyl isomerase C)
- QSOX1 (quiescin sulfhydryl oxidase 1)
- SERPINA1 (serpin family A member 1)
- SERPINA3 (serpin family A member 3)
- SERPING1 (serpin family G member 1)
- SORT1 (sortilin 1)
- TF (transferrin)
- TIMP1 (TIMP metallopeptidase inhibitor 1)
- TLR2 (toll like receptor 2)
- TNC (tenascin C)
- TNFRSF11B (TNF receptor superfamily member 11b)
- TNFSF13 (TNF superfamily member 13)
- VTN (vitronectin)
